metanephric glomerular capillary formation
Xenopus laevis, Gene Ontology annotations

The process that gives rise to a metanephric glomerular capillary. This process pertains to the initial formation of a structure from unspecified parts.

Identifier: GO:0072277
Parent terms: is a glomerular capillary formation; part of metanephric glomerulus vasculature morphogenesis
Aspect: biological process
Evidence codes: ISS sequence or structural similarity

Genes annotated directly (1):
- tcf21.L (transcription factor 21 L homeolog): acts upstream of or within, ISS
